Gene list: citrate transport (GO:0015746)
Species: Caenorhabditis elegans
Database: WormEnrichr library GO Biological Process AutoRIF Predicted zscore
Set type: genes predicted for the term from their co-expression with genes already linked to it

Genes (200):
aagr-1 AC3.5 ace-2 acer-1 acl-7 aco-2 acs-14 adah-1 ads-1 adt-2 aldo-1 alh-1 alh-3 alh-5 alh-6 alp-1 ampd-1 anmt-3 aqp-7 asb-2 asg-2 atn-1 azin-1 B0303.11 bcat-1
best-14 C04E12.4 C05D12.3 C18B2.5 C23H3.2 C34F6.10 C44H9.5 C46G7.2 cah-3 camt-1 catp-7 ceh-18 cest-26 clp-1 cpna-1 cpz-2 csq-1 ctl-2 daf-22 dapk-1 dct-6 del-6 dhs-28 dlk-1 dlst-1
drh-2 eat-6 egl-8 exc-15 F25E5.8 F32B5.6 F42G2.2 F46G10.2 F46H5.3 F46H5.7 F47G3.1 F55H12.3 F56D5.6 far-8 fard-1 fbl-1 fbxl-1 fshr-1 gas-1 gba-1 gcst-1 gdh-1 gei-1 ges-1 glt-1
glt-4 got-1.2 gpd-2 gpd-3 gta-1 gyg-1 haf-4 haf-9 hif-1 hir-1 hlh-11 hmit-1.3 hpd-1 hpo-34 hrg-11.3 hxk-2 idhg-2 ifb-2 inx-16 ipgm-1 ipla-7 itr-1 itx-1 K02D10.1 K02F3.2
K03A11.5 K07E3.4 K11D9.3 kcc-1 kcc-2 ketn-1 klf-1 klp-4 kola-5 lbp-6 lec-1 lev-11 lfe-2 maph-1.1 math-26 mca-3 men-1 mlc-1 mlc-2 mmad-1 mop-25.1 mrp-1 ncr-1 ncs-2 ncx-1
ncx-2 nep-17 nep-2 nhl-1 nhr-5 nhx-8 nkb-3 nuo-5 ogdh-1 pde-6 pes-7 pfk-1.1 pgm-2 pgp-3 pho-4 plc-2 pmt-1 pod-2 ppm-2 prdh-1 prk-1 ptr-13 ptr-21 ptr-24 ptr-8
pyc-1 R07E3.1 R09H10.5 R31.2 rskn-2 saeg-1 scav-1 sma-10 smp-2 snf-3 spig-11 srap-1 srlf-32 T01E8.1 T12D8.9 T19D12.2 T21C9.6 T23E7.2 T28F3.8 tax-6 tbc-14 tep-1 tnt-2 tpi-1 tps-1
tps-2 trak-1 tre-3 tric-1B.1 tyr-1 tyr-4 unk-1 vha-16 vha-5 vha-6 Y32B12C.5 Y32F6A.4 Y37E3.17 Y38F2AR.12 Y43C5A.2 Y47G6A.5 Y54F10AM.8 Y69A2AR.18 Y70G10A.3 Y71G10AR.4 ZK121.2 ZK1321.4 ZK809.8 zmp-3 zmp-4
